Organism: Homo sapiens
Source: ChEA3, GTEx co-expression library
Content: the 300 genes whose expression follows the factor's most closely across GTEx samples

Co-expressed genes (300):
SRSF1, FUBP1, ZBTB25, ZNF841, RBM12B, CPSF6, STX16, TTC14, HNRNPA3, PNISR, PAXBP1, DCAF17, TIAL1, OFD1, ATM, TRIM52, OGT, EED, HNRNPD, SETD5, RBM39, RBM5, CEP44, ZNF207, DDX39B,
PRPF3, PMS2P3, TGIF2, TRAF1, MITD1, METTL3, CLK1, LINC01473, PLEKHA8, ZNF678, RBM6, ZRANB2, ZNF506, PNN, KHDC4, TOP3B, IRF3, TARDBP, ZNF718, ANKRD49, MTF2, ZNF90, ZNF767P, ZNF512, LINC00115,
FAM111A, RBM19, CCNT2, SPICE1, ZNF785, RAD52, KCNQ1OT1, ANKZF1, MDM4, MRNIP, AKAP17A, TRMT10B, U2SURP, SRSF2, HP1BP3, RBMX, BTN2A2, GATAD1, ZNF292, SLC75A1, MED28, ZBTB1, AHSA2P, MIR4453HG, ZNF514,
MSANTD2, ARGLU1, TRA2A, DPH7, PROX2, THOC1, ZNF83, SNORA26, WDR27, CLK2, DDX17, SNRPA, HLA-F-AS1, NSD3, AP4B1-AS1, HNRNPH1, SNORA56, FNBP4, SNHG1, TIA1, ZNF182, ZNF558, CEP290, PRP4K, HMGN1,
EOLA2-DT, TMEM243, SRSF7, GGA2, HNRNPH3, FAM193B, PHF6, ZMYM6, PCED1A, XRCC3, CGGBP1, ZFC3H1, SRRM1, WDR33, UHRF2, DMTF1, INVS, LENG8-AS1, RPL32P3, CREBZF, INTS3, ZNF630, NSUN5P1, NFKB2, CLUHP3,
WDR6, INTS4, HNRNPA1, NKTR, TTC17, CLEC2D, CTC1, USP48, POLG2, HAUS5, PIK3CD-AS2, GNRH1, U2AF2, MALAT1, FAM111A-DT, PHIP, POGZ, CD40, IQCB1, METTL17, SNORA4, SNHG12, WDR75, ADAT2, PCID2,
ZNF141, ZNF140, UBA6, ADAR, ALG13, HMGN2, ZCCHC7, ACIN1, INPP5B, HNRNPDL, ZBTB26, ZNF780B, PRPF39, RPS27A, ANKRD10, ZNF160, MPHOSPH8, LENG8, SRSF5, RBCK1, ZEB1-AS1, C17orf67, ZFP62, RBM25, UBA7,
PAN2, MUTYH, HEMK1, NUP210, ZBED5, ALMS1-IT1, ZNF783, ZNF559, RASA2, THAP9-AS1, C1orf220, ZNF878, TMPO, SINHCAF, POU2AF1, LSM8, EEF1A1, ZC3H11A, TRMT13, CPNE1, NPHP3, ATP13A1, ZNF12, LUC7L, SDHAP1,
MED12, UNK, VPS13C, SNAP29, TAS2R5, DUT, CTDSPL2, CCNL2, RSRP1, ABCD4, RPL5, TRIM5, THUMPD3-AS1, PRPF38A, ZNF32-AS1, P2RY10, TMEM161B, RBM10, WDR59, PSMA3-AS1, ZCCHC8, EPM2AIP1, SNORD94, APOBEC3F, KAT2A,
GPR174, PARP14, TVP23C, POFUT2, PLEKHG7, ZNF665, ZNF518A, SLC35E2B, AGAP6, STAP1, ZNF525, ZNF692, PRRC2C, NUFIP2, RSRC2, WDR73, RRAGA, POLR2H, COPS7B, TAS2R20, CENPC, SLFN13, KLF3-AS1, BCL2, CCND2,
CEP152, RBM33, MED23, SF3B1, FMNL3, PHF11, SERPINB9, PAPOLA, ZNF169, SNORA63, PBX2, PINK1, TNFRSF13B, SUPT7L, PI4KB, RBM14, RPS6, SRRM2, APOBEC3D, SRSF4, STAM-DT, CXXC1, PSME2, HNRNPC, MICA,
RPL4, DDX56, IFIH1, GGA3, PAX5, CNOT3, BCLAF1, LINC00996, RPL24, HEMK2, SLAMF7, ZNF76, ACP6, ICE2, NEMP1, BTLA, PARP16, EMC4, WDR11, AP1S3, PLXNA3, HCG25, SRSF3, RBM26, RAD54B

Transcription factor: E2F5 (E2F transcription factor 5)
